Organism: Homo sapiens
Source: Harmonizome dataset ChEA Transcription Factor Binding Site Profiles
Set type: transcription factor binding site profile
Association: gene-transcription factor binding site profile associations from low-throughput or high-throughput transcription factor functional studies
Measurement: association by data aggregation

Genes (1405):
AASDH, ABCA5, ABCB10, ABCB7, ABCF2, ABCG2, ABHD11, ABHD2, ABHD8, ACADM, ACAT2, ACO2, ACOT8, ACSBG1, ACSL4, ACTR1A, ACTR1B, ACTRT3, ADAM28, ADAMTS16, ADAMTS4, ADAMTS5, ADAMTSL1, ADAR, ADD3,
ADO, ADRA1A, AHSA1, AJAP1, AJUBA, AK3, AKIRIN2, ALCAM, ALDH16A1, ALG9, ALKBH1, ALKBH7, ALPK3, AMIGO2, AMOT, AMOTL1, ANAPC4, ANGPT1, ANKMY2, ANKRD1, ANKRD49, ANKRD60, ANO1, ANO8, ANP32A,
ANP32B, ANP32CP, ANXA1, ANXA8, AP1G1, AP1S2, AP2A1, AP3B1, APEX2, APH1A, APLP2, APOA2, APOB, APOBEC3D, APOBEC3G, APOBR, APOM, AQP2, AQP9, ARF3, ARF4, ARHGAP1, ARHGAP11A, ARHGAP19, ARID1B,
ARIH1, ARL6, ARMC6, ARMCX1, ARSD, ARSF, ARX, ASAH1, ASB1, ASCC2, ASCL2, ASIC1, ASIC2, ASIC4, ASXL1, ATAD2, ATF4, ATG13, ATG4C, ATP11C, ATP5IF1, ATP5PB, ATP6V1A, ATP6V1G1, ATP7B,
AURKA, AVL9, AXIN2, B2M, B3GALT4, B3GALT5-AS1, B4GALT6, BAG5, BAG6, BAMBI, BARX2, BCAR1, BCAS1, BCAT1, BCKDHA, BCL9, BCL9L, BCLAF1, BDH1, BEST3, BFSP1, BHLHE22, BLCAP, BLZF1, BMI1,
BMP2, BMP5, BMP7, BMPR2, BNIP1, BRINP3, BRK1, BSCL2, BUB1B, BUB3, BZW2, C1orf21, C1QTNF6, C20orf96, C2CD2L, C6orf141, C7orf33, CA14, CA2, CA4, CA8, CAAP1, CABLES1, CACNA1A, CACNA2D1,
CACNG8, CALB1, CALCA, CALCRL, CALD1, CALHM4, CALM2, CALR, CAND1, CAPZA2, CASP9, CAV1, CAVIN3, CBX3, CBX5, CCDC12, CCDC174, CCDC198, CCDC54, CCDC6, CCL2, CCN1, CCN2, CCNE2, CCP110,
CCT6B, CCT7, CD36, CD82, CD99L2, CDC123, CDC14B, CDC16, CDC42EP4, CDC45, CDC7, CDH1, CDH2, CDH9, CDK14, CDK16, CDK17, CDK6, CDS2, CDX1, CDX2, CDX4, CDYL, CEBPZ, CELF2,
CEP55, CEP85L, CEPT1, CER1, CERKL, CETN3, CFAP298, CFAP68, CFC1, CFL1, CHCHD5, CHD2, CHM, CHN2, CHPF2, CHRNA1, CHRNE, CHST4, CISD1, CITED2, CKS2, CLDN1, CLDN6, CLEC1B, CLEC7A,
CLIC1, CLIC4, CLMP, CLN3, CLRN1, CNBP, CNMD, CNN2, CNN3, CNOT8, CNOT9, CNTNAP3, COA8, COG7, COL12A1, COL21A1, COL4A5, COL4A6, COL7A1, COL8A1, COMMD3, COMMD7, COPE, COTL1, COX6A1,
CPA5, CPS1, CPT1A, CRIPTO, CRYBA2, CRYBA4, CRYBB1, CRYZ, CS, CSAD, CSMD3, CSNK1E, CSTF1, CSTF3, CTSV, CTTNBP2, CXADR, CYB5B, CYLD, CYP1B1, CYP24A1, CYP2R1, CYP2S1, DACH1, DCAF11,
DCAF13, DCLRE1C, DCX, DDA1, DDX17, DDX18, DDX20, DDX23, DDX39A, DDX41, DDX49, DDX5, DESI2, DGAT2L6, DGKB, DHCR7, DHDDS, DHFR2, DHRS3, DHX38, DIDO1, DKK1, DLGAP5, DLX1, DLX4,
DLX5, DMRT1, DMRT3, DMXL1, DNAJC8, DNAJC9, DNM2, DOCK5, DOK3, DPAGT1, DPM1, DPPA2, DPPA4, DPYSL2, DPYSL3, DSCC1, DTNA, DTX2, DUSP12, DUSP6, DVL2, DYM, E2F3, EDA2R, EEF1E1,
EEF2, EGLN3, EHBP1, EHD4, EIF2A, EIF2AK3, EIF3D, EIF3F, EIF4B, EIF4ENIF1, EIF4G2, EIPR1, ELL2, EMC7, EMC9, EME1, EMX2, EN1, ENPEP, ENPP2, ENPP3, ENSA, ENTPD1, EOMES, EPHA1,
EPHA4, EPHA7, EPHB3, EPM2AIP1, EPS15L1, ERBB2, ERCC1, ERH, ESM1, ESX1, ETNK1, ETV3, ETV5, EVPL, EVX1, EXD2, EXOC4, EXOSC5, EXOSC9, EXPH5, EXTL2, F11R, FAM13C, FAM180A, FAM20C,
FANCA, FANCF, FANCL, FARSA, FAXDC2, FBLN1, FBXL14, FBXL17, FBXL9P, FBXO31, FBXO40, FBXW11, FDPS, FEM1A, FEM1C, FERD3L, FERMT1, FEZ1, FEZF2, FGF1, FGF19, FGF2, FGF8, FGFR1, FGFR2,
FHIT, FKBP14, FKBP1B, FKBP7, FLI1, FLJ44313, FLJ46347, FMO4, FOLH1B, FOXA2, FOXB1, FOXC1, FOXD3, FOXG1, FOXJ1, FOXJ2, FOXN3, FOXO1, FOXO3, FRAT2, FRS2, FRY, FSTL5, FTLP3, FUS,
FXR1, FXYD5, FZD10, FZD2, FZD7, FZD8, GABRG3, GAD1, GAD2, GALK2, GALNT18, GALNT3, GALNT8, GANC, GART, GAS2L1, GAST, GATA3, GATA6, GATAD1, GBF1, GBX2, GCM2, GCNT2, GCSAM,
GDF3, GEMIN7, GGA1, GJA1, GLA, GLG1, GLI3, GLIPR2, GLUD1, GNA13, GNA14, GNAI1, GNG10, GNG12, GOLGA4, GOLGA6A, GOLIM4, GORASP2, GPAM, GPC4, GPC6, GPN1, GPR31, GPRC6A, GRAMD2B,
GRAP2, GREB1, GRHL2, GRIPAP1, GRK3, GRM4, GRPEL2, GSC, GSK3A, GSPT2, GSTT2, GSX2, GTF2E1, GTF2H2, GTF3C4, GTPBP1, GTPBP3, GYPC, H1-1, H1-3, H1-4, H1-5, H2AC16, H2AC17, H2AC18,
H2AC25, H2AC8, H2AJ, H2AX, H2AZ1, H2BC17, H2BC26, H2BC5, H2BC6, H2BC7, H2BC8, H2BC9, H3C1, H3C11, H3C12, H3C14, H3C4, H3C6, H3C7, H4C1, H4C13, H4C14, H4C16, H4C3, H4C4,
H4C5, H4C6, H4C7, HAND1, HAND2, HAPSTR1, HAS2, HBG1, HBG2, HBP1, HCFC1R1, HDAC11, HECTD2, HELLS, HESX1, HEXIM1, HEY2, HGD, HHAT, HHEX, HLA-DQA1, HLTF, HMCN1, HMG20A, HMGN4,
HNRNPA1, HNRNPA2B1, HNRNPH2, HNRNPUL1, HOXA1, HOXB1, HOXB13, HOXB3, HOXB5, HOXB6, HOXB9, HOXC4, HOXD1, HOXD11, HOXD12, HOXD13, HPSE2, HRG, HSCB, HSD17B12, HSP90AA1, HSPA4, HSPA5, HSPBAP1, HTR2B,
ICMT, ID1, ID2, IDH3A, IER5L, IFI16, IFIH1, IFT27, IFT52, IGDCC4, IGF2BP1, IGF2BP3, IGFBP2, IGFBP3, IL1RAPL1, IL22RA2, IL2RG, ILF2, ILF3, INF2, ING1, ING4, INHA, INO80C, INPP4A,
INSM1, INTS9, IPMK, IQSEC2, IRX2, IRX2-DT, ISCU, ISL1, ISOC2, ITGB1, ITPRIP, JADE1, JARID2, JPT1, JUN, JUP, KANK1, KAT6A, KATNB1, KATNBL1, KCNH8, KCNJ1, KCNJ4, KCNMB2, KCNN2,
KCNQ1DN, KCTD15, KCTD2, KDELR3, KDM2A, KDM3A, KDR, KHDRBS1, KHSRP, KIAA1143, KIAA1217, KIF13A, KIF15, KIF16B, KIF9, KITLG, KLF15, KLF17, KLF5, KLF6, KLF7, KLHL13, KLHL18, KLHL4, KLHL41,
KLHL5, KNTC1, KPNA3, KRR1, KRT12, KRT18, KRTAP13-3, KRTAP13-4, KRTAP3-1, LAMA4, LARGE1, LARS1, LBP, LBX1, LCA5, LCMT2, LCOR, LDOC1, LEF1, LEFTY1, LEFTY2, LEPROTL1, LETM2, LGI1, LHPP,
LHX1, LHX2, LHX4, LHX5, LIM2, LIN37, LINGO1, LMCD1, LMO3, LOC153684, LONRF3, LRAT, LRFN3, LRFN5, LRIG3, LRP2, LRP3, LRRC2, LRRC28, LRRN1, LRRTM3, LSM3, LSM5, LTBR, LY96,
LYPD1, LYSMD1, LYVE1, MAB21L1, MAGEB3, MAMDC2, MAN2C1, MAP1LC3B, MAP3K11, MAP3K12, MAPK14, MAPK8, MARVELD2, MAT2B, MBOAT2, MCC, MCTS1, MDH1, MDM2, ME3, MECOM, MED12, MED23, MED25, MEF2A,
MEIS1, MGC39545, MGC45800, MICA, MICB, MKKS, MKRN1, MLH1, MLLT10, MMP10, MMP2, MMP9, MNX1, MOB3B, MOBP, MOCS3, MORF4L1, MORF4L2, MOV10, MPDZ, MPP4, MPV17L2, MPZL2, MRAP2, MRE11,
MRPL27, MRPL37, MRPL51, MRPS16, MS4A4A, MSC, MSH2, MSH5, MSL3, MTFR2, MTM1, MTMR1, MUC15, MUS81, MYEF2, MYF5, MYF6, MYH2, MYL11, MYO3A, MYOD1, NAA50, NAALAD2, NADSYN1, NANOG,
NAP1L2, NBEAL1, NBR1, NCAPD2, NCOR1, NDUFA13, NDUFAF7, NDUFB3, NDUFS2, NEBL, NEDD4L, NEDD9, NEGR1, NEK7, NEK8, NEMF, NEUROD1, NEUROG1, NFAT5, NFE2L3, NFIA, NFIX, NFKBIZ, NFS1, NIF3L1,
NKTR, NKX2-1, NKX2-2, NKX2-3, NME7, NMT1, NMU, NOC3L, NODAL, NOL6, NOLC1, NOP16, NPAS2, NPAS3, NPR1, NPSR1, NR2E1, NR3C2, NR4A2, NR6A1, NRL, NSD3, NSMCE3, NSUN3, NT5C2,
NUCKS1, NUDT5, NUP54, NUSAP1, NVL, OAZ2, OBI1, ODAD2, ODF1, OGA, OIP5, OLFML2A, OLFML3, OLIG3, ONECUT1, ONECUT2, OR10K2, OR13C4, OR2B3, OR51I2, OR51M1, OR52A5, OR5A2, OR5AR1, ORC1,
ORC6, OS9, OSBPL1A, OSGEP, OSR1, OSR2, OTP, OTUB1, OTUD7B, OTX1, OXA1L, P4HA1, PAH, PALS2, PAPSS2, PARG, PARP8, PAX3, PAX6, PBDC1, PBX1, PCBP1, PCDH17, PCDH8, PCDHB1,
PCDHGA1, PCLAF, PCNA, PCYT1B, PDCL, PDE10A, PDF, PDHA2, PDHB, PDPN, PDX1, PEA15, PERP, PEX1, PEX2, PEX5L, PFKFB1, PGAP3, PGBD4, PHF21B, PHF5A, PHF8, PHGDH, PHTF2, PHYHIP,
PICALM, PIGL, PIK3R2, PIM2, PIP4P1, PIPOX, PITX2, PITX3, PKIB, PKIG, PKLR, PKMYT1, PLEKHA3, PLEKHA8, PLEKHF1, PLEKHG3, PLIN2, PLPP1, PMEL, PNISR, PNMA1, PNP, PODXL, POLL, POLR1A,
POLR2J2, POLR3D, POLR3G, POU2F1, POU3F2, POU4F1, POU5F1, PPARGC1A, PPFIBP1, PPIL3, PPP1R12B, PPP1R14D, PPP1R16B, PPP1R17, PPP1R2, PPP2R1A, PPP2R1B, PPP2R3A, PPP2R3C, PPP2R5C, PRAC1, PRADC1, PRCP, PRDM13, PRDM14,
PREPL, PREX2, PRNP, PROX1, PRPF19, PRPF31, PRPF39, PRSS8, PSEN2, PSENEN, PSMA1, PSMB1, PSMB4, PSMB5, PSMC2, PSMD14, PSMD9, PSME3IP1, PTCH1, PTF1A, PTGER2, PTGR3, PTGS2, PTHLH, PTN,
PTPN1, PTPN2, PTPRJ, PWP1, PYGM, QARS, R3HDM1, RAB15, RAB17, RAB25, RAB30, RAB38, RAB3D, RAB3GAP2, RAB5A, RAB5B, RABL3, RAD18, RAD23A, RAD54B, RAD54L2, RAI1, RANBP10, RANGAP1, RAP1A,
RAP1GDS1, RARB, RASA1, RASGRF2, RASIP1, RASL11B, RAX, RBBP4, RBFOX2, RBM14, RBM22, RBM24, RBM39, RBM4, RBM48, RBM7, RBP1, RBPMS, REST, RFX1, RGS10, RGS20, RGS4, RGS9, RGSL1,
RHBDL3, RHD, RIC8B, RIF1, RIPK1, RIPOR2, RIPOR3, RNASE6, RNF121, RNF144A, RNF17, RNF2, RNF24, RNF25, RNF31, ROMO1, ROR1, RORB, RPL17, RPL21, RPL32, RPLP1, RPP25, RPRD1A, RPRM,
RPS13, RPS18, RPS26, RPS27A, RPS3A, RRAS, RRN3, RRS1, RTP4, RUNX1T1, RWDD2B, RXRG, RYR3, S100A11, SALL1, SALL2, SALL3, SART3, SASH1, SAT2, SATB2, SAV1, SAYSD1, SC5D, SCAF4,
SCAND2P, SCG5, SCGB3A2, SCML1, SCNM1, SCNN1A, SDC4, SEC22B, SEC22C, SECISBP2, SELENOP, SEMA3A, SEMA3C, SEMA4F, SENP2, SEPTIN6, SERINC3, SERP1, SERPINA1, SERPINB3, SERPINH1, SESN3, SESTD1, SET, SF3B1,
SF3B5, SFI1, SFRP1, SFRP2, SGK1, SGK3, SGMS1, SH3RF2, SHBG, SHC3, SHC4, SHLD2, SHROOM3, SIM1, SIM2, SIN3B, SIX1, SIX3, SKA2, SKIL, SLC10A2, SLC13A1, SLC13A4, SLC15A2, SLC1A1,
SLC24A2, SLC24A3, SLC25A32, SLC26A8, SLC30A1, SLC30A7, SLC36A4, SLC39A9, SLC40A1, SLC44A1, SLC49A4, SLC4A1AP, SLC60A2, SLC7A11, SLC7A5, SLC7A5P1, SLC7A5P2, SLC9A2, SLCO4C1, SLIRP, SLITRK5, SLITRK6, SMAD3, SMARCAD1, SMG5,
SMIM3, SMPDL3A, SNRNP70, SNRPA, SNRPE, SNRPN, SNUPN, SNX1, SOCS3, SOCS4, SON, SORBS1, SOX2, SOX5, SP2, SPACA1, SPAG17, SPAG6, SPAG9, SPARC, SPART, SPATA16, SPATA31E1, SPIC, SPIRE2,
SPRED1, SPRY1, SRPX2, SRSF4, SS18L2, SSBP2, SSBP3, SSH2, ST3GAL2, ST6GAL2, ST8SIA4, STAT3, STC1, STEAP2, STK11IP, STK36, STRA6, STRN, STXBP2, SUFU, SUGP2, SULF1, SUMO1, SUPT4H1, SUPT7L,
SUSD1, SYNPR, TAF12, TAF8, TAL1, TALDO1, TARBP2, TAS2R7, TBC1D10B, TBCC, TBK1, TBL1X, TBL1XR1, TBP, TBX20, TBX5, TBXT, TCEAL8, TCERG1, TCF20, TCF3, TCF7L2, TCP11, TDO2, TDRP,
TERF1, TESK2, TFAP2C, TFB2M, TFPT, THAP1, THAP10, THAP8, THBS1, THBS2, THRB, TIA1, TIAL1, TIAM1, TIMM23, TIMP4, TLE2, TLE3, TLX1, TMC1, TMED10, TMEM123, TMEM208, TMEM245, TMEM259,
TMEM38A, TMEM43, TMEM59, TMEM60, TMIGD1, TMSB10, TNC, TNFAIP6, TNFRSF12A, TNPO1, TNRC6A, TOP2A, TPCN2, TPX2, TRAF7, TRAPPC12, TRIM16, TRIM22, TRIM24, TRIM39, TRIM5, TRIM54, TRIM6, TRIP10, TRIP4,
TRPC4AP, TRPM3, TSC22D1, TSC22D2, TSHZ1, TSKS, TSLIG1, TSNAXIP1, TSPAN6, TSSK6, TTC13, TTF1, TTF2, TUBG1, TWIST1, TXNDC5, TXNL4B, TXNRD1, U2AF1L4, UBAP2, UBC, UBE2D3, UBE2S, UBP1, UBQLN4,
UBR5, UFD1, UFM1, UIMC1, UNC5D, UNQ9370, UQCR10, URM1, USF1, USP10, USP16, USP3, USP37, USP44, USP7, UTP14A, UTS2, UXS1, VAPB, VCAN, VCPKMT, VIM, VIPAS39, VLDLR, VPS35,
VPS52, VRK2, VRK3, VRTN, VSX1, VTA1, VWA5A, WARS1, WBP11, WBP1L, WDHD1, WDR20, WDR36, WDR49, WDR6, WDR62, WDR77, WDTC1, WEE1, WFDC6, WNT3, WT1, WT1-AS, WWTR1, XAB2,
XCL1, XK, XPC, YAF2, YAP1, ZCCHC12, ZCCHC3, ZCRB1, ZDHHC14, ZEB2, ZFAND6, ZFHX3, ZFP36L1, ZFP42, ZIC1, ZIC2, ZIC3, ZIC4, ZIC5, ZNF112, ZNF174, ZNF185, ZNF202, ZNF217, ZNF224,
ZNF225, ZNF226, ZNF281, ZNF286A, ZNF296, ZNF300, ZNF331, ZNF367, ZNF398, ZNF408, ZNF416, ZNF436, ZNF473, ZNF484, ZNF503, ZNF521, ZNF547, ZNF551, ZNF566, ZNF584, ZNF664, ZNG1A, ZNG1B, ZNRF2, ZP4,
ZRANB3, ZSCAN10, ZSCAN12, ZSCAN32, ZSWIM3

Gene list: NANOG-16153702-HESC-human
Study: PMID:16153702
